Gene set: hdac11
Organism: Homo sapiens
Source: Harmonizome dataset GeneRIF Biological Term Annotations
Set type: biological term
Association: gene-biological term associations from literature-supported statements describing functions of genes
Measurement: association by literature curation
histone deacetylase 11. This gene encodes a class IV histone deacetylase. The encoded protein is localized to the nucleus and may be involved in regulating the expression of interleukin 10. Alternative splicing results in multiple transcript variants.[provided by RefSeq, Apr 2009] (NCBI Entrez Gene Database, 79885)

Genes (7):
CDT1, GMNN, HDAC11, HDAC9, IL10, TNFSF4, WNT7A
